# Kremen2

Organism: Mus musculus
Source: miEAA, miRTarBase mature

microRNAs (7):
mmu-miR-1971, mmu-miR-212-5p, mmu-miR-3110-5p, mmu-miR-1981-5p, mmu-miR-1896, mmu-miR-129-5p, mmu-miR-5125
